Organism: Homo sapiens
Source: Enrichr library GO Biological Process 2026
Set type: genes annotated to a Gene Ontology biological process
Resource: http://www.geneontology.org/

Genes (46):
VAMP2, FES, MYO6, DNAJA1, PRKN, PTPRN, YRDC, DISP3, NRP1, FGF23, SURF4, PINK1, RAB11A, CLDN19, CLDN3, LEPR, CLDN10, SCFD1, POFUT2, PLD2, MUL1, ICA1L, RAB25, LYSET, ACTG1,
ARL6IP5, PLD1, SLC30A8, CDK5, RAB11FIP3, GAPVD1, DDI2, LRRK2, WDR44, SNCA, TMEM102, ACTB, ICA1, DYNC1LI1, SAR1B, CAB39, CASP6, PTPRN2, MBTPS1, TRAT1, USP6

Gene list: Regulation of Transport (GO:0051049)
